Phenotype: normal growth on fluconazole
Species: Schizosaccharomyces pombe
Database: PomBase single-locus phenotype annotations
Description: A phenotype in which vegetative cell population growth is normal (i.e. indistinguishable from wild type) in a medium containing fluconazole.
Identifier: FYPO:0003849
Synonyms: normal cell population growth in presence of fluconazole; normal cell population growth on fluconazole; normal vegetative cell population growth on fluconazole
Parent terms: is a normal vegetative cell population growth

Genes whose perturbation gives this phenotype (11):
- abc1 (ABC transmembrane transporter Abc1/Ybt1): abc1delta (deletion, cell growth assay) PMID:21340088
- abc2 (ATP-binding cassette glutathione S-conjugate transporter Abc2): abc2delta (deletion, cell growth assay) PMID:21340088
- abc3 (multi drug resistance-associated protein abc3): abc3delta (deletion, cell growth assay) PMID:21340088
- abc4 (vacuolar phytochelatin and glutathione S-conjugate ABC family transmembrane transporter Abc4): abc4delta (deletion, cell growth assay) PMID:21340088
- atm1 (ABC family Fe transporter Atm1): atm1delta (deletion, cell growth assay) PMID:21340088
- hmt1 (vacuolar phytochelatin and glutathione S-conjugate ABC family transmembrane transporter Hmt1): hmt1delta (deletion, cell growth assay) PMID:21340088
- mam1 (M-factor transmembrane transporter Mam1): mam1delta (deletion, cell growth assay) PMID:21340088
- mdl1 (peptide-transporting ATPase): mdl1delta (deletion, cell growth assay) PMID:21340088
- pdr1 (ABC transmembrane transporter Pdr1): pdr1delta (deletion, cell growth assay) PMID:21340088
- phb1 (prohibitin Phb1): phb1+ (wild_type, Overexpression, cell growth assay) PMID:30181366
- pmd1 (leptomycin transmembrane transporter Pmd1): pmd1delta (deletion, cell growth assay) PMID:21340088
